Organism: Homo sapiens
Source: miEAA, miRWalk GO mature

microRNAs (56):
hsa-let-7a-5p, hsa-let-7b-5p, hsa-let-7e-5p, hsa-miR-1-3p, hsa-miR-101-3p, hsa-miR-10a-5p, hsa-miR-10b-5p, hsa-miR-1226-3p, hsa-miR-124-3p, hsa-miR-130b-3p, hsa-miR-146a-5p, hsa-miR-146b-5p, hsa-miR-151a-3p, hsa-miR-155-5p, hsa-miR-15a-5p, hsa-miR-16-5p, hsa-miR-17-5p, hsa-miR-181a-5p, hsa-miR-181b-5p, hsa-miR-183-5p, hsa-miR-186-5p, hsa-miR-18a-3p, hsa-miR-18a-5p, hsa-miR-18b-5p, hsa-miR-191-5p,
hsa-miR-192-5p, hsa-miR-193b-3p, hsa-miR-19a-3p, hsa-miR-19b-3p, hsa-miR-21-5p, hsa-miR-212-3p, hsa-miR-215-5p, hsa-miR-221-3p, hsa-miR-222-3p, hsa-miR-24-3p, hsa-miR-26a-5p, hsa-miR-26b-5p, hsa-miR-30a-5p, hsa-miR-30e-3p, hsa-miR-335-5p, hsa-miR-34a-5p, hsa-miR-361-5p, hsa-miR-423-3p, hsa-miR-454-3p, hsa-miR-484, hsa-miR-521, hsa-miR-615-3p, hsa-miR-7-5p, hsa-miR-744-5p, hsa-miR-769-3p,
hsa-miR-877-3p, hsa-miR-93-5p, hsa-miR-98-5p, hsa-miR-99a-5p, hsa-miR-99b-3p, hsa-miR-99b-5p

microRNA set: GO0051865 protein autoubiquitination
